iModulon: FucR/AllR/AraC iModulon
Species: Escherichia coli K-12 MG1655
Database: iModulonDB, dataset precise1k
Regulator: FucR or AllR or AraC
Function: Allantoin/glycolate/glyoxylate/arabinose/fucose transport and catabolism
Category: Uncharacterized
Overlap with the known regulon: precision 100%, recall 67%
Method: independent component analysis of an RNA expression compendium
Expression variance explained: 0.12%

Member genes:
- allA (b0505): ureidoglycolate lyase [Nucleotide transport and metabolism]
- araD (b0061): L-ribulose-5-phosphate 4-epimerase AraD [Carbohydrate transport and metabolism]
- araA (b0062): L-arabinose isomerase [Carbohydrate transport and metabolism]
- araB (b0063): ribulokinase [Nucleotide transport and metabolism]
- gcl (b0507): glyoxylate carboligase [Function unknown]
- hyi (b0508): hydroxypyruvate isomerase [Carbohydrate transport and metabolism]
- glxR (b0509): tartronate semialdehyde reductase 2 [Lipid transport and metabolism]
- ybbW (b0511): putative allantoin transporter [Nucleotide transport and metabolism]
- allB (b0512): allantoinase [Nucleotide transport and metabolism]
- ybbY (b0513): putative purine transporter [Nucleotide transport and metabolism]
- araG (b1900): arabinose ABC transporter ATP binding subunit [Inorganic ion transport and metabolism]
- araF (b1901): arabinose ABC transporter periplasmic binding protein [Carbohydrate transport and metabolism]
- fucO (b2799): L-1,2-propanediol oxidoreductase [Energy production and conversion]
- fucA (b2800): L-fuculose-phosphate aldolase [Carbohydrate transport and metabolism]
- fucP (b2801): L-fucose:H(+) symporter [Inorganic ion transport and metabolism]
- fucI (b2802): L-fucose isomerase [Carbohydrate transport and metabolism]
- fucK (b2803): L-fuculokinase [Nucleotide transport and metabolism]
- fucU (b2804): L-fucose mutarotase [Carbohydrate transport and metabolism]
- araE (b2841): arabinose:H(+) symporter [Amino acid transport and metabolism]
- araH (b4460): arabinose ABC transporter membrane subunit [Carbohydrate transport and metabolism]
